negative regulation of t cell mediated immunity
Homo sapiens, Harmonizome dataset GO Biological Process Annotations

Any process that stops, prevents, or reduces the frequency, rate, or extent of T cell mediated immunity. (Gene Ontology, GO_0002710)

Link: http://amigo.geneontology.org/amigo/term/GO:0002710
Set type: biological process
Association: gene-biological process associations from curated gene annotations
Measurement: association by literature curation

Genes (11):
FOXP3, IFNA2, IFNB1, IL20RB, IL7R, LILRB1, NOD2, PPP3CB, PTPRC, VSIR, XCL1
